Organism: Sus scrofa
Source: Gene Ontology annotations
Aspect: cellular component
Evidence codes: IEA electronic annotation

Genes annotated directly (1):
- MUL1 (mitochondrial E3 ubiquitin protein ligase 1): part of, IEA

GO term: TOM complex
A large mitochondrial outer membrane translocase complex that mediates transport of proteins into mitochondrial compartments. TOM transports beta-barrel precursors across the outer membrane and the sorting and assembly machinery (SAM complex) inserts them into the target membrane.
Identifier: GO:0140596
Synonyms: translocase of the outer mitochondrial membrane
Parent terms: is a mitochondrial outer membrane translocase complex
